Relations of Homo sapiens CENPB in MSigDB transcription factor motif sets, through Pathway Commons

CENPB has its expression controlled by E2F1; GTF3A; TFAP2A; TFAP2C.